Organism: Mus musculus
Source: Gene Ontology annotations
Aspect: molecular function
Evidence codes: IDA direct assay; IEA electronic annotation; IPI physical interaction; ISO sequence orthology

Genes annotated directly (4):
- Dusp10 (dual specificity phosphatase 10): enables, IEA; ISO
- Nfatc1 (nuclear factor of activated T cells, cytoplasmic, calcineurin dependent 1): enables, IPI with Mapk14 PMID:15304486
- Spag9 (sperm associated antigen 9): enables, IDA PMID:12391307
- Tab1: enables, ISO; IEA

Genes annotated directly: enables, ISO (5):
- Dusp16 (dual specificity phosphatase 16)
- Map2k4
- Mapk14
- Prkg1
- Prmt1 (protein arginine N-methyltransferase 1)

GO term: mitogen-activated protein kinase p38 binding
Binding to mitogen-activated protein kinase p38, an enzyme that catalyzes the transfer of phosphate from ATP to hydroxyl side chains on proteins in response to mitogen activation.
Identifier: GO:0048273
Synonyms: MAPK p38 binding
Parent terms: is a mitogen-activated protein kinase binding
